glutathione dehydrogenase (ascorbate) activity
Saccharomyces cerevisiae S288C, Gene Ontology annotations

Catalysis of the reaction: dehydroascorbate + 2 glutathione = L-ascorbate + glutathione disulfide.

Identifier: GO:0045174
Synonyms: dehydroascorbate reductase activity
Parent terms: is a glutathione disulfide oxidoreductase activity; is a antioxidant activity; is a oxidoreductase activity, acting on a sulfur group of donors, quinone or similar compound as acceptor
Aspect: molecular function
Evidence codes: EXP inferred from experiment; IEA electronic annotation

Genes annotated directly (2):
- ECM4 (S-glutathionyl-(chloro)hydroquinone reductase): enables, EXP PMID:16709151; IEA
- GTO1 (omega-class glutathione transferase): enables, IEA
